Organism: Canis lupus familiaris
Source: Gene Ontology annotations
Aspect: biological process
Evidence codes: IEA electronic annotation

Genes annotated directly (1):
- ACTN3 (actinin alpha 3): involved in, IEA

GO term: positive regulation of fast-twitch skeletal muscle fiber contraction
Any process that activates or increases the frequency, rate or extent of fast-twitch skeletal muscle contraction.
Identifier: GO:0031448
Synonyms: positive regulation of fast-twitch skeletal muscle contraction; up regulation of fast-twitch skeletal muscle contraction; up-regulation of fast-twitch skeletal muscle contraction; upregulation of fast-twitch skeletal muscle contraction
Parent terms: is a regulation of fast-twitch skeletal muscle fiber contraction; is a positive regulation of striated muscle contraction
Regulates: positively regulates fast-twitch skeletal muscle fiber contraction
